# DMRTA1 (DMRT like family A1)

Organism: Homo sapiens
Source: ChEA3 tissue library, prostate
Content: genes co-expressed with the factor in samples of this tissue

Co-expressed genes (300):
GPR22, GNE, UBE2J1, RP11-277I20.3, SPOCK1, CDC50B, LRRC1, PM20D2, RGS17, ATP8A1, GSAP, RAB27B, STAM2, IKZF2, BNIP3P40, ALDH1A3, RPS6KA3, RP11-744O11.2, CCDC50, COG3, IL20RA, ENTPD5, MAP3K7, AFTPH, TFCP2,
HOXA9, MAP4K3, EFR3A, TSPAN6, PPP4R3B, PDLIM5, PGM3, MTND5P26, ECHDC1, COG5, DPPA4, MFSD8, ANTXR2, PIK3CA, SPG7, CRYBG1, RASSF8, GS1-165B14.2, BEND4, RP11-225N10.3, GFPT1, SAMD5, LRRN3, PARP8, RAD54L2,
NABP1, AGFG1, UHRF2, LGR4, STRN, RP11-277I20.2, CD47, SUMO4, NSUN7, BTBD9, ZNF117, STEAP4, SLC2A10, ANKRD50, GNAQ, NECTIN3, GOLM1, VPS54, ZNRF2, RP11-950K24.2, SHOC1, PIGFP2, CNTNAP2, SH3YL1, KLF3,
SOCS5, AC069063.2, HECA, OR51E2, LRP11, PARD6B, BNIP3P39, FSTL1, PBOV1, DPY19L2P4, RNF149, APOL6, SOS1, FTH1P24, RNF170, RP11-393I2.2, AL137164.1, NIP7P3, TMEM181, STAG2, CTB-179I1.1, RP11-576C2.1, CLIP1, TMEM220, MTCYBP32,
RARS2, RP11-553D4.2, BNIP3P42, CD302, TRIM2, TIA1, NFE2L3, CAB39, VPS36, PSMD10P1, LRTM1, TLK1, TAS2R64P, LBH, RP11-22C11.1, RP11-473O4.1, TMCC3, BNIP3P8, BMPR1B, RALGAPB, ARR3, OVCH1, HOXA13, MAB21L2, RAB3IP,
SMARCA1, NAB1, NDUFB5P2, DPY19L1P1, SLC4A4, AMELX, FMNL2, PBX3, RP11-325O24.5, OR2A13P, OMG, RP11-963H4.2, RP11-474L11.5, DNAJC10, XBP1, WDFY1, DIS3, ARHGAP29, GALNT7, ZBTB8OSP1, FAM185BP, RP5-1173P7.1, STK17B, PARD3, INPP4B,
TAB3, CTD-2339M3.1, TAB2, WWC2, RNF144A, TRIP12, ZFP3, TMEM87B, LDHAL6EP, C9orf72, SLC35A1, TMEM106B, BRWD3, KCTD4, PHF10, ARHGEF3, SERAC1, SLC12A2, BACH1, SNX13, PHF20L1, MGAT4A, PTPRK, UBXN4, MSANTD2,
RASA2, BNIP3P24, SOCS6, RP11-767L7.2, FAM9C, TSPYL5, SPDYE8, SUMO2P8, RHOQ, PCDH9, BACE2, PRSS37, CCNC, SAV1, SOAT1, OSTCP8, LAMTOR3P2, RP11-453N18.1, TXLNGY, SLC26A2, RBMS1, CDK17, HACD4, ATG16L1, GPR18,
FBXO11, MTND4P32, SOS2, CLIP4, OSBPL10, CCNJ, SYNJ2, CYP1B1, SMAD4, CTD-2553L13.7, MSX1, INTS6, RP1-27C22.1, PCMTD1, ABCC4, MDFIC, NPNT, KCTD12, AFDN, RP11-592P9.3, KB-1562D12.3, AC092881.1, IFNW1, TIGD1, STX7,
MAP4K5, LPAR1, THUMPD2, RNF217, ERAP1, SLC35A3, SIX1, MARCHF1, SNX9, WDR27, PKIA, PIBF1, NRIP1, WDR48, RP11-580P21.1, ARHGEF38, CCT6A3P, LAP3P1, FAM13C, RP11-402L5.2, TRPM8, PHLDB2, GOLGA4, RBM27, EFCAB13,
EXOC6B, IL6ST, AP004289.2, TAS2R30, PLA2R1, TENT2, TMEM178B, ST3GAL6, CFAP44, QKI, NCOA3, RP11-17P16.2, RASA1, ADGRF1, TENT5A, DEFB122, MTND2P2, SLC17A5, BRAF, SUPT20H, TTC14, FBXL4, NFIB, RP11-416A17.1, ELK4,
NOP56P2, IL7, DMXL1, PTK2, CTSO, MARK2P4, YPEL5, KTN1, SLC39A6, SLC25A36, HNMT, LRRC4, SPRED2, PLEKHF2, PAWR, RPL5P13, DOCK4, ERLEC1, ARAP2, PDLIM1P4, CLDN20, AMPD3, DPY19L2P1, EPC2, KIF5C
